Organism: Homo sapiens
Source: Enrichr library BioPlex 2017
Set type: proteins that physically interact with the named protein or belong to its complex
Resource: http://bioplex.hms.harvard.edu/

Genes (77):
- ACTBL2 (actin beta like 2)
- ACTR1B (actin related protein 1B)
- ACTR3 (actin related protein 3)
- ACTR3B (actin related protein 3B)
- ANGPTL7 (angiopoietin like 7)
- BUB3 (BUB3 mitotic checkpoint protein)
- CCT2 (chaperonin containing TCP1 subunit 2)
- CCT3 (chaperonin containing TCP1 subunit 3)
- CCT4 (chaperonin containing TCP1 subunit 4)
- CCT5 (chaperonin containing TCP1 subunit 5)
- CCT6A (chaperonin containing TCP1 subunit 6A)
- CDC20 (cell division cycle 20)
- CDC40 (cell division cycle 40)
- COP1 (COP1 E3 ubiquitin ligase)
- DCAF10 (DDB1 and CUL4 associated factor 10)
- DCAF11 (DDB1 and CUL4 associated factor 11)
- DCAF12 (DDB1 and CUL4 associated factor 12)
- DCAF13 (DDB1 and CUL4 associated factor 13)
- DCAF5 (DDB1 and CUL4 associated factor 5)
- DCAF7 (DDB1 and CUL4 associated factor 7)
- DCAF8 (DDB1 and CUL4 associated factor 8)
- DDB2 (damage specific DNA binding protein 2)
- DNAI2 (dynein axonemal intermediate chain 2)
- DTL (denticleless E3 ubiquitin protein ligase adapter)
- EIPR1 (EARP complex and GARP complex interacting protein 1)
- FBXW4 (F-box and WD repeat domain containing 4)
- FBXW8 (F-box and WD repeat domain containing 8)
- GNB1L (G protein subunit beta 1 like)
- GNB5 (G protein subunit beta 5)
- HCFC2 (host cell factor C2)
- HDAC1 (histone deacetylase 1)
- HDAC3 (histone deacetylase 3)
- KATNA1 (katanin catalytic subunit A1)
- KATNB1 (katanin regulatory subunit B1)
- KDM4B (lysine demethylase 4B)
- KLHDC8A (kelch domain containing 8A)
- KLHDC8B (kelch domain containing 8B)
- KLHL33 (kelch like family member 33)
- KLHL8 (kelch like family member 8)
- METAP2 (methionyl aminopeptidase 2)
- MIOS (meiosis regulator for oocyte development)
- MLST8 (MTOR associated protein MLST8)
- NEDD1 (NEDD1 gamma-tubulin ring complex targeting factor)
- NOL10 (nucleolar protein 10)
- ODF1 (outer dense fiber of sperm tails 1)
- P4HA2 (prolyl 4-hydroxylase subunit alpha 2)
- PDCL (phosducin like)
- PDCL3 (phosducin like 3)
- PEX7 (peroxisomal biogenesis factor 7)
- POC1A (POC1 centriolar protein A)
- PPP2R2C (protein phosphatase 2 regulatory subunit Bgamma)
- RAP2C (RAP2C, member of RAS oncogene family)
- RFWD3 (ring finger and WD repeat domain 3)
- RPTOR (regulatory associated protein of MTOR complex 1)
- SEC31B (SEC31 homolog B, COPII component)
- STRADB (STE20 related adaptor beta)
- TAF1C (TATA-box binding protein associated factor, RNA polymerase I subunit C)
- TBL1Y (transducin beta like 1 Y-linked)
- TCP1 (t-complex 1)
- TLE4 (TLE family member 4, transcriptional corepressor)
- TTLL3 (tubulin tyrosine ligase like 3)
- TUBA1B (tubulin alpha 1b)
- TUBA4A (tubulin alpha 4a)
- TUBAL3 (tubulin alpha like 3)
- TUBD1 (tubulin delta 1)
- TUBG2 (tubulin gamma 2)
- TXNDC9 (thioredoxin domain containing 9)
- UTP18 (UTP18 small subunit processome component)
- WDR24 (WD repeat domain 24)
- WDR25 (WD repeat domain 25)
- WDR46 (WD repeat domain 46)
- WDR5B (WD repeat domain 5B)
- WDR70 (WD repeat domain 70)
- WDR77 (WD repeat domain 77)
- WDR83 (WD repeat domain 83)
- WDR86 (WD repeat domain 86)
- WDTC1 (WD and tetratricopeptide repeats 1)

Gene list: CCT7
